# PMC7471622-mmc6.xlsx-up Or Down Age Toddler adult-Unnamed 14

Organism: Homo sapiens
Source: Enrichr library Rummagene signatures
Set type: gene sets mined from supplementary tables of open-access papers
Resource: https://rummagene.com/

Labelled up (11):
- SERINC2 (serine incorporator 2)
- CEP19 (centrosomal protein 19)
- MFAP3L (microfibril associated protein 3 like)
- NAV3 (neuron navigator 3)
- SPATA18 (spermatogenesis associated 18)
- DLK1 (delta like non-canonical Notch ligand 1)
- PPP2R2C (protein phosphatase 2 regulatory subunit Bgamma)
- LIPG (lipase G, endothelial type)
- SLC6A17 (solute carrier family 6 member 17)
- TIGD2 (tigger transposable element derived 2)
- DEUP1 (deuterosome assembly protein 1)

Study: PMC7471622
